Disease: Charcot-Marie-Tooth disease X-linked recessive 4
Species: Xenopus laevis
Database: Alliance of Genome Resources disease annotations
Description: A Charcot-Marie-Tooth disease X-linked that has material basis in mutation in the AIFM1 gene on chromosome Xq26.
Identifier: DOID:0110212
Synonyms: axonal motor-sensory neuropathy with deafness and mental retardation; Charcot-Marie-Tooth disease with deafness and mental retardation; Charcot-Marie-Tooth disease X-linked recessive, type 4; CMT4X; CMTX4; Cowchock syndrome
Parent terms: is a Charcot-Marie-Tooth disease type X; is a X-linked recessive disease; is a sensorineural hearing loss; is a X-Linked Intellectual Developmental Disorders
Evidence codes: IEA electronic annotation

Associated genes (1):
- aifm1.L (apoptosis inducing factor, mitochondria associated 1 L homeolog): implicated via orthology, IEA based on AIFM1 (Hsa)
